# GOCC_ANGIOGENIN_PRI_COMPLEX

Organism: Mus musculus
Source: MSigDB 2026.2.Mm, GO cellular component

angiogenin-PRI complex

Members (7):
- Ang6 (angiogenin, ribonuclease A family, member 6)
- Ang2 (angiogenin, ribonuclease A family, member 2)
- Ang5 (angiogenin, ribonuclease A family, member 5)
- Lrrc78 (leucine rich repeat containing 78)
- Ang (angiogenin, ribonuclease, RNase A family, 5)
- Ang4 (angiogenin, ribonuclease A family, member 4)
- Rnh1 (ribonuclease/angiogenin inhibitor 1)

Exact source: GO:0032311
